Disease: Dermatitis and eczema
Species: Homo sapiens
Database: DisGeNET, all sources
UMLS: C0477474
Class: Disease or Syndrome

Score below 0.1, mostly text-mined (6):
LRRC32, IFNG, IL4, IL18, IRF2, EMSY
